# thymic T cell selection

Organism: Homo sapiens
Source: Gene Ontology annotations
Aspect: biological process
Evidence codes: IDA direct assay; NAS non-traceable author statement

The process of T cell selection that occurs in the thymus.

Genes annotated directly (15):
- PSMB9 (proteasome 20S subunit beta 9): involved in, NAS PMID:30650357
- JAG2 (jagged canonical Notch ligand 2): involved in, IDA PMID:10383933
- PSMA6 (proteasome 20S subunit alpha 6): involved in, NAS PMID:30650357
- PSMA5 (proteasome 20S subunit alpha 5): involved in, NAS PMID:30650357
- PSMA4 (proteasome 20S subunit alpha 4): involved in, NAS PMID:30650357
- PSMB1 (proteasome 20S subunit beta 1): involved in, NAS PMID:30650357
- PSMB10 (proteasome 20S subunit beta 10): involved in, NAS PMID:30650357
- PSMB3 (proteasome 20S subunit beta 3): involved in, NAS PMID:30650357
- PSMB2 (proteasome 20S subunit beta 2): involved in, NAS PMID:30650357
- PSMA2 (proteasome 20S subunit alpha 2): involved in, NAS PMID:30650357
- PSMA1 (proteasome 20S subunit alpha 1): involved in, NAS PMID:30650357
- PSMA7 (proteasome 20S subunit alpha 7): involved in, NAS PMID:30650357
- PSMB11 (proteasome subunit beta 11): involved in, NAS PMID:30650357
- PSMB4 (proteasome 20S subunit beta 4): involved in, NAS PMID:30650357
- PSMA3 (proteasome 20S subunit alpha 3): involved in, NAS PMID:30650357

Complexes and other annotated entities (1):
- 20S thymoproteasome complex: involved in, NAS PMID:30650357

Further genes annotated to more specific terms (9):
AIRE CCR7 CD3D CD3E CD3G GLI3 NFATC3 SHH ZAP70

Identifier: GO:0045061
Synonyms: thymic T lymphocyte selection; thymic T-cell selection; thymic T-lymphocyte selection
Parent terms: is a T cell selection; part of T cell differentiation in thymus
Child terms with annotated genes: positive thymic T cell selection (6); negative thymic T cell selection (4)
